# E2F2 (E2F transcription factor 2)

Organism: Homo sapiens
Source: ChEA3 tissue library, urinary
Content: genes co-expressed with the factor in samples of this tissue

Co-expressed genes (300):
GTPBP3, SF3B3, TRIM65, ACTMAP, MNX1, ISL2, NLE1, TICRR, MIEF1, PFAS, ESPL1, ICAM4, HASPIN, NUDT19, MAPK8IP2, TONSL, XRCC3, ASB6, E2F1, LSM11, HRK, DPF1, TBC1D10B, LINC02693, HIC2,
NOA1, EDC3, WDR62, URB2, SDE2, WDR76, KCNJ11, SMIM45, ZNF687, KCNC1, CICP5, SLC35F1, POMK, C19orf47, ABHD17AP3, ZNF282, GRWD1, MBD3, ZFP64, DMBX1, CDT1, IGF2BP1, PGAM5, AARS2, OTP,
LRRC47, NOC2L, ZNF764, SP9, RRP7A, ENTREP3, WRAP73, CTD-2547L16.3, HROB, CERS1, TXLNA, ARHGEF39, PLD6, BCOR, PTCD1, DHX30, BSN, TLX3, FOXB1, JPH3, DPYSL5, GEMIN4, LRRC37A9P, NCAPH2, GATAD2A,
NOM1, NPTX1, TMEM105, TCOF1, SLC25A19, DBF4B, PDCD6IPP2, IBA57, UBE2O, AUNIP, RNPS1, CCNF, RP11-578F21.10, LRWD1, KRTAP19-1, TOP3A, EXOSC2, FOXK2, FOXR1, ZNF536, KIF18B, MCM10, TIPIN, TWNK, ALKBH4,
FOXK1, RSPH6A, ZNF530, MATK, BIRC5, KIF26A, BRSK2, POLR3A, TSSK1A, RP11-552F3.12, CICP9, PUS1, RPL7AP11, GTF3C4, DHX37, ABC7-42404400C24.1, TBPL2, EXO1, SUV39H1, CDCA5, KBTBD6, PIP5KL1, SUV39H2, CENPL, RP3-337H4.6,
UMPS, P2RY11, PELP1, ACVR2B, UCK2, HMX1, EPHA8, AOC2, ZNF74, MDC1, AEN, SLAIN1, DAZAP1, TLE3, ZIC2, SOCS7, TEDC1, C19orf44, AURKB, AIRIM, TIGD5, METTL2A, GTSE1, LA16C-431H6.6, FOXI3,
FKRP, LRFN1, ZNF771, TRIM11, NKX2-5, HCFC1, ZNF212, NOXO1, GINS1, GDF1, RIMS4, KCTD15, ZNF584, FOXO3B, PKMYT1, TAF5L, GNB1L, PKN1, TARS2, ISG20L2, CBX2, CCDC85C, PROSER3, EN2, INSM1,
ZNF689, RASL10B, RP11-424C20.2, RPUSD3, SPC24, ADAM29, MCM7, ADNP2, FAM53C, CSK, FOXG1, LRFN3, ESS2, CHRNA3, POLD1, CYP3A43, TMEM201, TP73, ZC3H4, ZNF850, SPEN, CRKL, RPL7L1, TUBGCP4, PRRC2A,
REEP2, FZD9, ZBED4, RP11-2C24.5, CDC25A, ETF1P1, ATP1A3, PPM1E, RPL14P1, CENPV, PIGCP2, YY1, CEP72, ENTR1, INCENP, ESCO2, FNDC8, UBIAD1, DFFA, FANCE, MAZ, ORC1, CHERP, RADIL, GNG13,
KIF7, TCAF1P1, DLX4, FBXO5, TAF5, PRRT4, POLA2, ADAT3, SLC30A10, LRP3, RCC2P7, SCML2, DMRTA2, POLR2D, GINS4, RAD51C, ZKSCAN5, CTD-2571E19.3, TBL3, PHF13, FOXRED2, AP001331.1, SETP14, INPP5E, CCDC117,
FSCN1P1, RP11-335F8.2, RP11-849F2.7, CAND2, MAP1S, PPRC1, CHAF1A, RPS7P1, LHFPL4, ELK2AP, CHRNA5, SPRTN, GGN, KCNJ14, AC074019.2, ZNF473, GRK6, PAXIP1, ZNF716, MSS51, SPACA9, GAREM2, NKRF, ARSK, GMPPB,
HOXC11, EEF1A1P8, SETD1A, RABL6, HNRNPA1P26, RP11-108F13.2, CTD-2375G15.1, BLM, KLHL11, RP11-567M21.3, DNAAF5, AMH, RAB39A, RPSAP4, SBF1, TIMM50, BARHL2, TTLL12, PLAGL2, RRP12, ZNF724, CBX6, HERC2P10, RPS26P28, GALR2
